# Asthma

Organism: Homo sapiens
Source: miEAA, HMDD precursor

microRNAs (60):
- hsa-let-7i
- hsa-mir-192
- hsa-mir-708
- hsa-let-7a-2
- hsa-mir-143
- hsa-mir-142
- hsa-mir-146a
- hsa-mir-23b
- hsa-mir-146b
- hsa-mir-498
- hsa-let-7d
- hsa-mir-181a-2
- hsa-mir-224
- hsa-mir-381
- hsa-mir-148b
- hsa-mir-183
- hsa-mir-19a
- hsa-let-7b
- hsa-let-7f-2
- hsa-let-7a-1
- hsa-let-7f-1
- hsa-mir-15a
- hsa-let-7g
- hsa-mir-21
- hsa-mir-187
- hsa-mir-148a
- hsa-let-7a-5p
- hsa-mir-152
- hsa-mir-221
- hsa-mir-93
- hsa-mir-122
- hsa-mir-18a
- hsa-mir-126
- hsa-mir-33b
- hsa-mir-185
- hsa-mir-206
- hsa-mir-590
- hsa-mir-216a
- hsa-mir-145
- hsa-mir-196a-2
- hsa-mir-3162
- hsa-mir-449a
- hsa-mir-1260a
- hsa-let-7c
- hsa-mir-574
- hsa-mir-448
- hsa-mir-485
- hsa-mir-28
- hsa-mir-200c
- hsa-mir-155
- hsa-mir-483
- hsa-let-7e
- hsa-mir-29c
- hsa-let-7f-5p
- hsa-mir-874
- hsa-mir-223
- hsa-mir-744
- hsa-let-7a-3
- hsa-mir-22
- hsa-mir-638
